microRNA set: activin receptor activity, type I (GO:0016361)
Species: Mus musculus
Database: miEAA, GO Annotations indirect mature

microRNAs (30):
- mmu-let-7b-5p
- mmu-miR-1197-3p
- mmu-miR-122-5p
- mmu-miR-136-5p
- mmu-miR-139-5p
- mmu-miR-140-5p
- mmu-miR-145a-5p
- mmu-miR-149-5p
- mmu-miR-15a-5p
- mmu-miR-17-5p
- mmu-miR-181a-5p
- mmu-miR-19b-3p
- mmu-miR-210-3p
- mmu-miR-24-3p
- mmu-miR-297a-5p
- mmu-miR-301b-3p
- mmu-miR-324-3p
- mmu-miR-329-3p
- mmu-miR-340-5p
- mmu-miR-342-3p
- mmu-miR-362-3p
- mmu-miR-377-3p
- mmu-miR-3968
- mmu-miR-425-5p
- mmu-miR-466i-3p
- mmu-miR-501-5p
- mmu-miR-541-5p
- mmu-miR-667-3p
- mmu-miR-7b-5p
- mmu-miR-98-5p
